Organism: Homo sapiens
Source: ChEA3 tissue library, lymphatic
Content: genes co-expressed with the factor in samples of this tissue

Co-expressed genes (300):
KLHL1, SLITRK3, RANBP3L, FOLH1, NCAM2, PRAC1, PRKD1, STXBP5L, RP11-1081M5.3, ADGRG6, AKAP8P1, CTC-830E23.1, LUZP2, GULP1, GAGE12J, OPRK1, AR, RP11-500K19.2, TMEM144, MANEA, RP11-12N13.2, AIDA, SI, DDC, RPS26P5,
RP11-512G4.1, DSEL, SLC30A4, PPFIA2, MTCO3P38, UGT2B17, TTC6, SDHDP1, OR11J5P, NIPSNAP3A, CPNE3, HNRNPA1P73, OR51A9P, LRRC31, HOXB13, CSMD1, OR11J2P, RP11-810K23.10, NETO1, GPRIN2, STEAP2, FBXL17, MME, RP11-810K23.9, RBBP8NL,
CNTNAP4, NLGN1, EPHA6, EFL1P2, BSNDP2, OCLN, ZBBX, EEF1B2P8, SLC4A4, HOXC13, VDAC2P1, OR7E91P, BCAP31P1, HTR2C, ARHGEF26, RP11-744O11.2, NF1P1, RP11-521A24.1, SVIP, GRK1, RBMY2YP, LRBA, PTGFR, THAP12P4, RP11-678L1.1,
ZNF519P3, SH3RF1, NAALADL2, MARK2P15, MMP16, RP3-431C21.1, OR1AA1P, EDN2, MTND4P17, RP5-1046G13.2, TMEFF2, MAGEA2, CARS1P2, PPP3CA, FOXA1, TBX3, NF1P9, OR13K1P, RP11-393K19.1, RP11-1J11.1, PRAC2, RP11-429A20.2, BARD1, MTND3P7, GAGE1,
RP11-241F15.1, AC142525.1, RP11-478B11.2, SNX18P12, GTF2H2, LDHAL6EP, SELENBP1, PAGE1, ITPRID2, NF1P2, RP11-419C19.3, DSC2, ANK3, IL1RAPL1, KDM6A, RP11-498E11.2, AP1M2, RBMY2WP, CLUL1, TNFRSF19, AC133551.1, TP53TG3F, C10orf62, OR13C5, RP11-476J6.1,
RP11-745H7.1, PCDHB5, AC140725.8, RP11-241F15.3, RP4-718P11.1, RP11-747E23.1, RP11-497H16.8, RNF224, RP11-629O19.1, GARIN6, NBEAP1, RLN1, RP11-529P9.1, GRB10, VCY, VCY1B, MAGEA3, ADGRV1, VTA1P2, OR8D1, PATE3, RAB6C, RP11-928F19.3, USP54, GAGE12F,
GAGE12G, RP11-846F4.10, CFAP276, NUDT19P5, STEAP1, CYP2C58P, OR2H1, RLN2, RP11-288G3.4, MAGEA6, OR7E96P, RP11-1267H10.3, PRUNE2, RP5-981L23.2, RP11-20I6.1, SACK1A, OR8B2, RP11-137L10.5, ACP3, ST13P2, CTC-461H2.2, DEFB126, FOLH1B, HLA-Z, IGHV1OR15-6,
IL38, DEUP1, DNAAF11P1, RP11-419C19.1, CSAG4, SLC44A1, PKP3, BDP1, CFAP69, RP11-439M15.1, CTC-535M15.1, MAGEA12, RP11-815I9.5, RP11-548K12.3, CSAG1, OR13H1, MYT1, CNTN5, AC003989.3, PLGRKT, PDE10A, PNMA6B, RP11-10G15.4, TUB, SOWAHB,
LTN1, GPR158, RP11-299A16.1, RP11-89C3.2, TBL1XR1, EPB41L4B, AC006116.14, TRAM1L1, RP11-32B5.2, BNIP3P39, FRMPD2, HMGN1P12, CDS1, RP11-1267H10.4, OR8D2, C6orf118, ZNF663P, OR8B6P, ZNF840P, CLCN3, ZNF519P2, ZNF648, CTBP2P1, CAB39L, OR13C2,
RPL5P16, AC009237.2, MB, RP11-1267H10.1, NUDT12, RP11-241F15.10, RP11-1236K1.8, ATP5MC1P3, RPL18P13, PURA, USP43, OR52E7P, SYT4, PSMC1P13, GTF2H2B, CDK19, PROM2, RP11-12D24.6, SSX2IP, ABHD10, RP11-72M10.4, PCDH11Y, RP11-678B3.1, GTF2IP3, RP11-195E2.1,
RP1-27C22.1, PPM1H, TMC4, STX19, TP53TG3B, RP11-566K19.11, OR4F28P, CDK4P1, RPL6P12, CMTM4, RP11-28O3.1, RP11-341B24.3, WDR72, GPR63, AC124312.1, SNX18P10, ARHGAP6, USP24P1, RP11-713P14.1, SNRPEP8, OR8B4, ERI2, SNX18P23, ADAM2, LRRC58,
CFAP52, NADK2, PLA2G4F, RP11-268G12.2, OR8B12, PHF2P2, DBT, PLCB4, HSPA8P13, USP9Y, ZSCAN23, ISX, AC068831.17, DNASE2B, SLC30A9, CNBD1, OFD1P5Y, ENSAP3, RP11-895M11.2, RP11-566K19.8, PODXL2, SNX18P2, RP11-810K23.6, MAOA, AC002542.2

Transcription factor: PEG3 (paternally expressed 3)
